PATE2 (Homo sapiens): relations recorded in curated interaction databases

PATE2 interacts with ALDH1A3 (BioGRID) [PMID 33961781]; ANXA3 (BioGRID) [PMID 33961781]; CACNA2D2 (BioGRID) [PMID 33961781]; S100A4 (BioGRID) [PMID 33961781].